# PMC7616986-EMS181817-supplement-Supplemenatry_tables.pdf-557-E2F1_E2F1

Organism: Homo sapiens
Source: Harmonizome dataset Rummagene Transcription Factor Associations 2026
Set type: transcription factor
Association: gene-transcription factor associations from automated text-mining of biomedical literature
Measurement: association by text-mining

Genes (32):
- ARMC6 (armadillo repeat containing 6)
- BCL2L12 (BCL2 like 12)
- CCAR1 (cell division cycle and apoptosis regulator 1)
- CCDC59 (coiled-coil domain containing 59)
- CLSPN (claspin)
- CMC1 (C-X9-C motif containing 1)
- CNN3 (calponin 3)
- DDOST (dolichyl-diphosphooligosaccharide--protein glycosyltransferase non-catalytic subunit)
- DDX21 (DExD-box helicase 21)
- DECR1 (2,4-dienoyl-CoA reductase 1)
- E2F4 (E2F transcription factor 4)
- FKBP4 (FKBP prolyl isomerase 4)
- GMDS (GDP-mannose 4,6-dehydratase)
- GNL2 (G protein nucleolar 2)
- HTATSF1 (HIV-1 Tat specific factor 1)
- IMP3 (IMP U3 small nucleolar ribonucleoprotein 3)
- LAMTOR2 (late endosomal/lysosomal adaptor, MAPK and MTOR activator 2)
- MELK (maternal embryonic leucine zipper kinase)
- MRPL58 (mitochondrial ribosomal protein L58)
- NAA15 (N-alpha-acetyltransferase 15, NatA auxiliary subunit)
- NEK2 (NIMA related kinase 2)
- NUP93 (nucleoporin 93)
- PFDN4 (prefoldin subunit 4)
- PIH1D1 (PIH1 domain containing 1)
- PYCR2 (pyrroline-5-carboxylate reductase 2)
- RBM25 (RNA binding motif protein 25)
- SUMO1 (small ubiquitin like modifier 1)
- TEDC2 (tubulin epsilon and delta complex 2)
- UCHL5 (ubiquitin C-terminal hydrolase L5)
- VCF2 (VCP nuclear cofactor family member 2)
- WDR18 (WD repeat domain 18)
- WDR43 (WD repeat domain 43)

Study: PMC7616986
